# voltage-gated potassium channel activity involved in atrial cardiac muscle cell action potential repolarization

Organism: Gallus gallus
Source: Gene Ontology annotations
Aspect: molecular function
Evidence codes: IEA electronic annotation

Enables the transmembrane transfer of a potassium ion by a voltage-gated channel through the plasma membrane of an atrial cardiomyocyte contributing to the repolarization phase of an action potential. A voltage-gated channel is a channel whose open state is dependent on the voltage across the membrane in which it is embedded.

Genes annotated directly (2):
- KCNJ5 (Potassium inwardly rectifying channel subfamily J member 5): enables, IEA
- KCNQ1 (potassium voltage-gated channel subfamily Q member 1): enables, IEA

Identifier: GO:0086089
Synonyms: voltage-gated potassium channel activity involved in atrial cardiomyocyte action potential repolarization
Parent terms: is a voltage-gated potassium channel activity involved in cardiac muscle cell action potential repolarization
